Relations of Homo sapiens PLCD4 in MSigDB transcription factor motif sets, through Pathway Commons

PLCD4 has its expression controlled by GFI1; JUN; MEF2A; NR1H4; NR2F2; PAX4; PITX2; POU3F2; TCF3.